Organism: Homo sapiens
Source: miEAA, GO Annotations indirect mature

microRNAs (174):
hsa-let-7b-5p, hsa-miR-1180-5p, hsa-miR-1200, hsa-miR-1205, hsa-miR-122-3p, hsa-miR-122-5p, hsa-miR-122b-3p, hsa-miR-124-3p, hsa-miR-1245b-3p, hsa-miR-1245b-5p, hsa-miR-1257, hsa-miR-1267, hsa-miR-1272, hsa-miR-1283, hsa-miR-129-5p, hsa-miR-1295b-3p, hsa-miR-1296-5p, hsa-miR-1304-3p, hsa-miR-132-3p, hsa-miR-1321, hsa-miR-153-3p, hsa-miR-155-5p, hsa-miR-16-5p, hsa-miR-1909-3p, hsa-miR-204-3p,
hsa-miR-21-3p, hsa-miR-210-3p, hsa-miR-219b-3p, hsa-miR-24-3p, hsa-miR-25-5p, hsa-miR-2682-5p, hsa-miR-302f, hsa-miR-3065-3p, hsa-miR-30d-5p, hsa-miR-3119, hsa-miR-3142, hsa-miR-3156-5p, hsa-miR-3194-3p, hsa-miR-335-3p, hsa-miR-342-5p, hsa-miR-34a-5p, hsa-miR-34b-5p, hsa-miR-3612, hsa-miR-3613-3p, hsa-miR-3620-3p, hsa-miR-3663-3p, hsa-miR-3664-3p, hsa-miR-3667-3p, hsa-miR-367-5p, hsa-miR-3671,
hsa-miR-3672, hsa-miR-3714, hsa-miR-383-3p, hsa-miR-3922-5p, hsa-miR-3937, hsa-miR-3942-3p, hsa-miR-3960, hsa-miR-4270, hsa-miR-4279, hsa-miR-4284, hsa-miR-4294, hsa-miR-431-5p, hsa-miR-4320, hsa-miR-4324, hsa-miR-4423-5p, hsa-miR-4433a-3p, hsa-miR-4441, hsa-miR-4456, hsa-miR-4467, hsa-miR-449c-5p, hsa-miR-452-5p, hsa-miR-4646-5p, hsa-miR-4651, hsa-miR-4654, hsa-miR-4664-5p,
hsa-miR-4676-3p, hsa-miR-4682, hsa-miR-4693-5p, hsa-miR-4695-5p, hsa-miR-4708-3p, hsa-miR-4722-5p, hsa-miR-4731-5p, hsa-miR-4739, hsa-miR-4740-3p, hsa-miR-4756-5p, hsa-miR-4762-5p, hsa-miR-4766-3p, hsa-miR-4768-3p, hsa-miR-4769-5p, hsa-miR-490-3p, hsa-miR-5003-5p, hsa-miR-504-5p, hsa-miR-505-3p, hsa-miR-5089-5p, hsa-miR-510-5p, hsa-miR-5100, hsa-miR-512-5p, hsa-miR-541-3p, hsa-miR-544b, hsa-miR-548ac,
hsa-miR-548as-3p, hsa-miR-548bb-3p, hsa-miR-548d-3p, hsa-miR-548h-3p, hsa-miR-548p, hsa-miR-548z, hsa-miR-5589-5p, hsa-miR-561-5p, hsa-miR-5691, hsa-miR-574-5p, hsa-miR-607, hsa-miR-608, hsa-miR-6132, hsa-miR-627-3p, hsa-miR-637, hsa-miR-650, hsa-miR-6500-3p, hsa-miR-6501-5p, hsa-miR-6507-3p, hsa-miR-654-5p, hsa-miR-658, hsa-miR-660-3p, hsa-miR-670-3p, hsa-miR-6716-5p, hsa-miR-6722-3p,
hsa-miR-6734-3p, hsa-miR-6737-5p, hsa-miR-6742-5p, hsa-miR-6747-5p, hsa-miR-6751-5p, hsa-miR-6752-5p, hsa-miR-6753-5p, hsa-miR-6754-5p, hsa-miR-6769a-5p, hsa-miR-6769b-5p, hsa-miR-6778-3p, hsa-miR-6791-3p, hsa-miR-6802-5p, hsa-miR-6803-5p, hsa-miR-6805-3p, hsa-miR-6808-5p, hsa-miR-6809-5p, hsa-miR-6812-5p, hsa-miR-6815-5p, hsa-miR-6818-5p, hsa-miR-6819-5p, hsa-miR-6829-3p, hsa-miR-6835-5p, hsa-miR-6836-5p, hsa-miR-6838-3p,
hsa-miR-6842-5p, hsa-miR-6852-5p, hsa-miR-6864-3p, hsa-miR-6865-5p, hsa-miR-6867-5p, hsa-miR-6871-3p, hsa-miR-6893-5p, hsa-miR-7-5p, hsa-miR-708-5p, hsa-miR-7110-5p, hsa-miR-7113-5p, hsa-miR-7114-3p, hsa-miR-7161-3p, hsa-miR-744-3p, hsa-miR-7851-3p, hsa-miR-8055, hsa-miR-8057, hsa-miR-8072, hsa-miR-8485, hsa-miR-892c-3p, hsa-miR-924, hsa-miR-92a-2-5p, hsa-miR-940, hsa-miR-98-5p

microRNA set: vesicle targeting (GO:0006903)
